# CD4+ T Cell Skin Human

Organism: Homo sapiens
Source: Enrichr library CellMarker 2024
Set type: marker genes of a cell type
Resource: http://bio-bigdata.hrbmu.edu.cn/CellMarker/

Genes (24):
- AFF3 (ALF transcription elongation factor 3)
- ANXA7 (annexin A7)
- BCL2 (BCL2 apoptosis regulator)
- CCDC66 (coiled-coil domain containing 66)
- CD3E (CD3 epsilon subunit of T-cell receptor complex)
- CD4 (CD4 molecule)
- CD69 (CD69 molecule)
- ERAP1 (endoplasmic reticulum aminopeptidase 1)
- ERAP2 (endoplasmic reticulum aminopeptidase 2)
- FYCO1 (FYVE and coiled-coil domain autophagy adaptor 1)
- GIPR (gastric inhibitory polypeptide receptor)
- GJB2 (gap junction protein beta 2)
- HERC5 (HECT and RLD domain containing E3 ubiquitin protein ligase 5)
- IFIH1 (interferon induced with helicase C domain 1)
- IL23R (interleukin 23 receptor)
- ITGAX (integrin subunit alpha X)
- LEKR1 (leucine, glutamate and lysine rich 1)
- LNPEP (leucyl and cystinyl aminopeptidase)
- METTL1 (methyltransferase 1, tRNA methylguanosine)
- RASGRP1 (RAS guanyl releasing protein 1)
- STAT3 (signal transducer and activator of transcription 3)
- SYTL2 (synaptotagmin like 2)
- UBLCP1 (ubiquitin like domain containing CTD phosphatase 1)
- ZNF816 (zinc finger protein 816)
